Organism: Homo sapiens
Source: Harmonizome dataset Klijn et al., Nat. Biotechnol., 2015 Cell Line Gene Mutation Profiles
Set type: cell line
Association: gene-cell line associations by mutation of gene in cell line
Measurement: single nucleotide polymorphism by microarray

Genes (84):
ATP8B3, DUSP12, MAP4K1, QSER1, BET1L, STK17A, INF2, RPL22, POLK, OPN3, ERGIC2, MCM8, STARD9, ERP44, MED13L, HCP5, DERL1, SEC31B, PLXNB1, RNASEH2C, MAP7, GDF1, BICRA, PTK2B, LRR1,
INPP5D, PTPN11, RANBP2, ITGAM, PYCR3, SRCIN1, CNBP, HMCES, TTC31, DYNC1H1, PCYOX1L, PNPT1, TP53I13, MITD1, PI4KA, CELSR3, DIAPH3, SHMT2, JAK3, PON2, UNC50, RHBDL1, C8orf82, UTRN, TMEM94,
RTF1, EFTUD2, CYFIP1, KMT2D, PLPP6, BTN2A2, MAP3K9, ABCA3, IFRD2, TKFC, ZNF219, SLC48A1, KHSRP, CDCA2, GALNT10, TTC21B, SLC41A3, RNF25, DOP1B, STAT5A, TIMP1, VLDLR, ARHGDIB, SUGP1, GARRE1,
IFT140, ELP4, SUPT4H1, SLC24A1, INCENP, TRAF4, SREBF1, CABIN1, CCNT1

Gene list: U-937
